JDP2 (Jun dimerization protein 2)
Homo sapiens, ChEA3 tissue library, lymphatic

Content: genes co-expressed with the factor in samples of this tissue

Co-expressed genes (300):
MAFB, EFHD1, AIF1L, FCGRT, OLFML2A, ARHGEF40, NR5A1, PITPNM3, ETS2, LRRC25, IL34, GDPD2, C1QB, CDK2AP2P3, C2CD2, PDLIM2, DAAM2, RTN1, LILRB5, PTPRH, CCM2L, RP11-807H22.6, HK3, PDGFRA, NDST1,
HCK, AP2A2, SERPINA5, TIMP3, SLC16A9, SNTG2, TPO, ADRA2C, P2RY6, C1QA, CD36, RGL1, CD163, PLXNB2, FAM110B, CXCR1, CEACAM4, CD5L, RAB20, GATA6, SDC3, AC008984.7, CSF1R, NOX5, INSR,
EHBP1L1, CXCL12, SEMA3D, KCND3, TNS1, CSF3R, STAB1, HYAL2, FPR1, STAB2, MYO7B, C1QC, PTGER4P2, ADAMTS5, EMID1, CASKIN2, ISM1, SH3BP2, SLIT2, AC255361.1, NOS3, TLE2, KAZN, TMTC1, CPVL,
SIGLEC11, VCAM1, GRN, CDH4, PTGER4P3, RENBP, SHANK3, CEBPD, SLC40A1, PLEKHO2, NKX2-3, PLVAP, APLNR, FCHO2, KAZALD1, FBLN5, ITGA1, TMEM37, CRHBP, LRP1, CD163L1, RHOQ, P3H2, PCDH17, IL1R2,
AFAP1L2, CCL14, ACKR1, NUP58P1, SECTM1, NKX2-5, HMOX1, CDH11, RAB11FIP5, RAPGEF5, TNFAIP2, EPHA8, SPIC, PRKAR2B, S100A12, MS4A6A, EMILIN2, AMHR2, OR5BP1P, CMKLR1, TNS3, KLF14, ATG16L2, NAIP, ABLIM2,
SDK1, TSHZ3, CAMKK2, ADRA1B, P2RY13, MERTK, TNFRSF10C, TNS2, MGAM, PLEKHG5, IGHV3-23, EXOC3L1, NCF2, DENND1A, SIRPB2, WSCD1, ZNF516, LIMS2, SLC11A1, CPED1, MS4A4A, LTF, SLC7A8, TRPC2, VNN2,
ACSL1, FRMD3, LRMDA, FHOD1, CD68, PADI2, RBP7, ARAP1, ANKDD1A, CDK2AP2P2, HGF, CREB5, NAT8B, RAPGEF3, NADK, GCA, LAMC3, WDR86, NPY5R, IGSF6, ADRA2B, OR5AO1P, GPER1, HOMER3, MS4A7,
RASL11B, DNASE1L3, OSCAR, PTPRB, CXCR2, PLBD1, RP11-676B18.2, SEPTIN4, ARHGAP12, GDPD5, GLUL, MEPCE, CTSS, RP13-52K8.1, LILRB2, LINC02572, CFP, MYL3, SPI1, LIPA, PCDH7, PEAK1, TLX1, VEGFB, NDRG2,
HS3ST3A1, CLIC2, CLEC3B, RP3-400B16.2, CTD-3187F8.15, FIGN, PDK4, TNXB, VNN3P, MYRIP, TBCAP2, CCL24, VSIG4, PRR5L, VSIR, OR2AJ1, AQP9, PICALM, SSC5D, MESTP1, MYO15B, KCNJ5, SPATA6, MAN1C1, FCGR3B,
IGHD3-9, MTCO2P5, HSPB8, TBX2, MXRA8, ATP6V0A1, CITED4, PDE2A, PIK3AP1, SLCO2B1, FOLR3, RBMS3, RP11-648L3.1, ITGA8, IFNGR2, SNX18, PHC2, FCN1, NLRP12, CNTN3, ANGPTL2, MAMDC2, RP11-848G14.5, CST3, RERG,
SERPINB6, ITGB4, AC079325.6, SIGLEC1, ITGA9, NFASC, EFHD2, LRRK2, PTH1R, STOX2, WSB1, CRISPLD2, VPS37C, SIGLEC9, RP11-889L3.1, NLRC4, INMT, ADAMTS2, ARRDC4, GRK5, TACC1, UNC93B1, TAS2R40, SYNE1, EXOC3L2,
MAN2B1, GP9, IGHV4-55, SCRT2, PALLD, IGSF21, SELENOP, COXFA4L2, FGL2, CD302, OR5BQ1P, SNX33, SIGLEC12, IRAK3, RP11-93M12.1, NPDC1, SOX17, EIF4A1P1, TGFBR3, EPPK1, RP11-925D8.3, RP11-526I8.2, GPBAR1, LRFN2, SVEP1
